Organism: Danio rerio
Source: FishEnrichr library Phenotype GeneRIF Predicted zscore
Set type: genes predicted for the term from their co-expression with genes already linked to it

Genes (111):
- col9a1b (collagen, type IX, alpha 1b)
- her8a (hairy-related 8a)
- smo (smoothened, frizzled class receptor)
- col2a1a (collagen, type II, alpha 1a)
- frem1b (Fras1 related extracellular matrix 1b)
- oc90 (otoconin 90)
- col11a2 (collagen, type XI, alpha 2)
- zeb2a (zinc finger E-box binding homeobox 2a)
- hey1 (hes related family bHLH transcription factor with YRPW motif 1)
- sp9 (sp9 transcription factor)
- rpl22l1 (ribosomal protein L22-like 1)
- hapln1a (hyaluronan and proteoglycan link protein 1a)
- itga8 (integrin subunit alpha 8)
- greb1 (growth regulating estrogen receptor binding 1)
- tfap2a (transcription factor AP-2 alpha)
- hmcn2 (hemicentin 2)
- cct2 (chaperonin containing TCP1, subunit 2 (beta))
- nkx6-1 (NK6 homeobox 1)
- ajuba (ajuba LIM protein)
- hoxb8a (homeobox B8a)
- dlx3b (distal-less homeobox 3b)
- nr2f1a (nuclear receptor subfamily 2, group F, member 1a)
- serpinh1b (serpin peptidase inhibitor, clade H (heat shock protein 47), member 1b)
- meis1b (Meis homeobox 1 b)
- hoxc9a (homeobox C9a)
- angptl2b (angiopoietin like 2b)
- zeb1b (zinc finger E-box binding homeobox 1b)
- zbtb16a (zinc finger and BTB domain containing 16a)
- creb3l2 (cAMP responsive element binding protein 3 like 2)
- lmx1ba (LIM homeobox transcription factor 1, beta a)
- tnnt2c (troponin T2c, cardiac)
- shha (sonic hedgehog signaling molecule a)
- cdh2 (cadherin 2, type 1, N-cadherin (neuronal))
- cxcl12b (C-X-C motif chemokine ligand 12b)
- ybx1 (Y box binding protein 1)
- rps19 (ribosomal protein S19)
- pou3f2b (POU class 3 homeobox 2b)
- col4a6 (collagen, type IV, alpha 6)
- hoxd4a (homeobox D4a)
- cdon (cell adhesion associated, oncogene regulated)
- gli2a (GLI family zinc finger 2a)
- gli1 (GLI family zinc finger 1)
- rpl5a (ribosomal protein L5a)
- dla (deltaA)
- tnnt3a (troponin T type 3a (skeletal, fast))
- rpl22 (ribosomal protein L22)
- nr2e1 (nuclear receptor subfamily 2, group E, member 1)
- cyp26c1 (cytochrome P450 family 26 subfamily C member 1)
- nusap1 (nucleolar and spindle associated protein 1)
- ascl1a (achaete-scute family bHLH transcription factor 1a)
- sox5 (SRY-box transcription factor 5)
- prdm12b (PR domain containing 12b)
- nrarpa (NOTCH regulated ankyrin repeat protein a)
- fezf2 (FEZ family zinc finger 2)
- pcdh18b (protocadherin 18b)
- pitx3 (paired-like homeodomain 3)
- ptch2 (patched 2)
- and2 (actinodin2)
- dld (deltaD)
- boc (BOC cell adhesion associated, oncogene regulated)
- col1a1b (collagen, type I, alpha 1b)
- col1a1a (collagen, type I, alpha 1a)
- bmp2a (bone morphogenetic protein 2a)
- fzd7a (frizzled class receptor 7a)
- ackr3b (atypical chemokine receptor 3b)
- foxj1a (forkhead box J1a)
- igf2bp1 (insulin like growth factor 2 mRNA binding protein 1)
- dlx5a (distal-less homeobox 5a)
- plod1a (procollagen-lysine, 2-oxoglutarate 5-dioxygenase 1a)
- pax9 (paired box 9)
- notch3 (notch receptor 3)
- dbx1b (developing brain homeobox 1b)
- cemip2 (cell migration inducing hyaluronidase 2)
- meis3 (myeloid ecotropic viral integration site 3)
- fzd2 (frizzled class receptor 2)
- ewsr1a (EWS RNA binding protein 1a)
- ephb4b (eph receptor B4b)
- pdgfra (platelet-derived growth factor receptor, alpha polypeptide)
- mdka (midkine a)
- yap1 (Yes1 associated transcriptional regulator)
- sox9a (SRY-box transcription factor 9a)
- gbx2 (gastrulation brain homeobox 2)
- wls (Wnt ligand secretion mediator)
- atoh1a (atonal bHLH transcription factor 1a)
- ascl1b (achaete-scute family bHLH transcription factor 1b)
- gli2b (GLI family zinc finger 2b)
- naca (nascent polypeptide associated complex subunit alpha)
- sox9b (SRY-box transcription factor 9b)
- selenoh (selenoprotein H)
- olig4 (oligodendrocyte transcription factor 4)
- lamb1a (laminin subunit beta 1a)
- lfng (LFNG O-fucosylpeptide 3-beta-N-acetylglucosaminyltransferase)
- arxa (aristaless related homeobox a)
- rpl36 (ribosomal protein L36)
- col4a5 (collagen type IV alpha 5 chain)
- ccndx (cyclin Dx)
- nkx6-2 (NK6 homeobox 2)
- epha4a (eph receptor A4a)
- her2 (hairy-related 2)
- znf503 (zinc finger protein 503)
- smad1 (SMAD family member 1)
- net1 (neuroepithelial cell transforming 1)
- her12 (hairy-related 12)
- meox1 (mesenchyme homeobox 1)
- mmp14b (matrix metallopeptidase 14b (membrane-inserted))
- cdkn1ca (cyclin dependent kinase inhibitor 1Ca)
- cav3 (caveolin 3)
- isl2a (ISL LIM homeobox 2a)
- fgfr2 (fibroblast growth factor receptor 2)
- jam3b (junctional adhesion molecule 3b)
- col18a1a (collagen type XVIII alpha 1 chain a)

Gene list: olfactory placode
